Set: pdcd1
Organism: Homo sapiens
Source: Harmonizome dataset GeneRIF Biological Term Annotations
Set type: biological term
Association: gene-biological term associations from literature-supported statements describing functions of genes
Measurement: association by literature curation
programmed cell death 1. This gene encodes a cell surface membrane protein of the immunoglobulin superfamily. This protein is expressed in pro-B-cells and is thought to play a role in their differentiation. In mice, expression of this gene is induced in the thymus when anti-CD3 antibodies are injected and large numbers of thymocytes undergo apoptosis. Mice deficient for this gene bred on a BALB/c background developed dilated cardiomyopathy and died from congestive heart failure. These studies suggest that this gene product may also be important in T cell function and contribute to the prevention of autoimmune diseases. [provided by RefSeq, Jul 2008] (NCBI Entrez Gene Database, 5133)

Genes (9):
PDCD1LG2, FLT3, CD274, CTLA4, PTPN22, ITGAM, IL1R2, PDCD1, CYP27B1
